fructose 1,6-bisphosphate 1-phosphatase activity
Macaca mulatta, Gene Ontology annotations

Catalysis of the reaction: D-fructose 1,6-bisphosphate + H2O = D-fructose 6-phosphate + phosphate.

Identifier: GO:0042132
Parent terms: is a sugar-phosphatase activity
Aspect: molecular function
Evidence codes: IBA biological aspect of ancestor; IEA electronic annotation; ISS sequence or structural similarity

Genes annotated directly (4):
- A0A5F8A479: enables, IBA; IEA
- A0A5F8ATV9: enables, IBA; IEA
- FBP1 (fructose-bisphosphatase 1): enables, IBA; IEA; ISS
- FBP2 (fructose-bisphosphatase 2): enables, IBA; IEA
